viral budding via host ESCRT complex
Canis lupus familiaris, Gene Ontology annotations

Viral budding which uses a host ESCRT protein complex, or complexes, to mediate the budding process.

Identifier: GO:0039702
Parent terms: is a viral budding
Aspect: biological process
Evidence codes: IEA electronic annotation

Genes annotated directly: involved in, IEA (10):
- CHMP1A (charged multivesicular body protein 1A)
- CHMP2A (charged multivesicular body protein 2A)
- CHMP2B (charged multivesicular body protein 2B)
- CHMP3 (charged multivesicular body protein 3)
- CHMP4A (charged multivesicular body protein 4A)
- CHMP4C (charged multivesicular body protein 4C)
- CHMP7 (charged multivesicular body protein 7)
- VPS37B (VPS37B subunit of ESCRT-I)
- VPS37C (VPS37C subunit of ESCRT-I)
- VPS4A (vacuolar protein sorting 4 homolog A)
